Organism: Candida dubliniensis CD36
Source: Gene Ontology annotations
Aspect: molecular function
Evidence codes: IEA electronic annotation

Genes annotated directly (3):
- MYO1 (myosin 1): enables, IEA
- MYO2 (myosin 2): enables, IEA
- MYO5 (myosin 5): enables, IEA

Further genes annotated to more specific terms (5):
- CD36_01960 (uncharacterized protein)
- KIP2 (Kip2p)
- KAR3 (Kar3p)
- KIP4 (Kip4p)
- KIP3 (tubulin-dependent ATPase)

GO term: cytoskeletal motor activity
Generation of force resulting in movement, for example along a microfilament or microtubule, or in torque resulting in membrane scission or rotation of a flagellum. The energy required is obtained either from the hydrolysis of a nucleoside triphosphate or by an electrochemical proton gradient (proton-motive force).
Identifier: GO:0003774
Parent terms: is a molecular_function
Child terms with annotated genes: microtubule motor activity (5)
